TRIMETHAPHAN
Homo sapiens, Probes & Drugs

Targets (6):
- CHRNA1 (cholinergic receptor nicotinic alpha 1 subunit): biochemical pActivity 5.15
- CHRNA10 (cholinergic receptor nicotinic alpha 10 subunit): antagonist
- CHRNA3 (cholinergic receptor nicotinic alpha 3 subunit): antagonist; drug target
- CHRNA4 (cholinergic receptor nicotinic alpha 4 subunit): antagonist
- CHRNB4 (cholinergic receptor nicotinic beta 4 subunit): antagonist; drug target
- NACHRALPHA5: biochemical pActivity 5.56
